intracellular protein transport (GO:0006886)
Saccharomyces cerevisiae, YeastEnrichr library GO Biological Process 2018

Set type: genes annotated to a Gene Ontology biological process

Genes (66):
- APM4 (Apm4p)
- NUP157 (Nup157p)
- NPA3 (GTPase NPA3)
- RSP5 (NEDD4 family E3 ubiquitin-protein ligase)
- BRO1 (Bro1p)
- SAR1 (Arf family GTPase SAR1)
- GPN3 (putative signal sequence-binding GTPase GPN3)
- COS12 (Cos12p)
- SED5 (t-SNARE syntaxin)
- VPS21 (Rab family GTPase VPS21)
- RNA1 (GTPase-activating protein RNA1)
- SAC3 (Sac3p)
- TLG2 (t-SNARE syntaxin TLG2)
- YRB1 (Ran GTPase-binding protein YRB1)
- PMT1 (dolichyl-phosphate-mannose-protein mannosyltransferase PMT1)
- GPN2 (GTPase GPN2)
- NUP85 (Nup85p)
- ERP4 (Erp4p)
- NIC96 (linker nucleoporin NIC96)
- KAP95 (karyopherin beta)
- MOG1 (Ran GTPase-binding protein MOG1)
- GYP5 (GTPase-activating protein GYP5)
- YPT32 (Rab family GTPase YPT32)
- CUR1 (Cur1p)
- GGA1 (ubiquitin-binding protein)
- ERP3 (Erp3p)
- GGA2 (phosphatidylinositol 4-phosphate-binding protein)
- ERP6 (Erp6p)
- DRS2 (aminophospholipid-translocating P4-type ATPase DRS2)
- ERP2 (Erp2p)
- VPS29 (retromer subunit VPS29)
- SSH4 (Ssh4p)
- NUP82 (linker nucleoporin NUP82)
- NUP1 (FG-nucleoporin NUP1)
- YPT11 (Rab family GTPase YPT11)
- MTR2 (Mtr2p)
- ERP1 (Erp1p)
- CRM1 (exportin CRM1)
- GYP7 (GTPase-activating protein GYP7)
- NTF2 (Ran GTPase-binding protein NTF2)
- YPT10 (Rab family GTPase YPT10)
- YPT31 (Rab family GTPase YPT31)
- NUP159 (FG-nucleoporin NUP159)
- VPS28 (ESCRT-I subunit protein VPS28)
- YHR022C (uncharacterized protein)
- SIS1 (type II HSP40 co-chaperone SIS1)
- GYP1 (GTPase-activating protein GYP1)
- SNF8 (ESCRT-II subunit protein SNF8)
- VPS17 (retromer subunit VPS17)
- TLG1 (Tlg1p)
- MSB3 (Rab GTPase-activating protein MSB3)
- MDR1 (GTPase-activating protein MDR1)
- ERP5 (Erp5p)
- YRB2 (Yrb2p)
- PEX19 (Pex19p)
- VPS25 (ESCRT-II subunit protein VPS25)
- ACC1 (acetyl-CoA carboxylase ACC1)
- NUP170 (Nup170p)
- NUP84 (Nup84p)
- BCP1 (protein-transporting protein BCP1)
- COS10 (Cos10p)
- GYP6 (GTPase-activating protein GYP6)
- CSE1 (importin-alpha export receptor)
- NUP2 (nucleoporin NUP2)
- MSB4 (Rab GTPase-activating protein MSB4)
- PMT2 (dolichyl-phosphate-mannose-protein mannosyltransferase PMT2)
